Organism: Homo sapiens
Source: miEAA, miRPathDB GO Biological process mature

microRNAs (2):
hsa-miR-22-3p, hsa-miR-4789-3p

microRNA set: regulation of smoothened signaling pathway
